EFCC1 (Homo sapiens): relations recorded in curated interaction databases

EFCC1 interacts with CUL1 (IntAct/BioGRID) [PMID 21145461]; MYCN (BioGRID) [PMID 35013218].